Organism: Homo sapiens
Source: ChEA3 tissue library, heart
Content: genes co-expressed with the factor in samples of this tissue

Co-expressed genes (300):
EXO5, EEF2KMT, UCHL3, KDM8, C10orf143, STRIP1, THTPA, OVCA2, NOL12, FAM86EP, INCA1, ABHD16A, SERGEF, MRPL36, PDXDC1, PIGBOS1, FAM187A, RIOX1, VPS11, RP11-108M9.5, SLC50A1, GFOD3P, FAM86HP, MRPS31P4, TIRAP,
DNAAF19, RAET1G, SLC30A5, RPS4XP16, RP11-611O2.3, RPL23AP87, HSD17B6, TSTD3P, ARMH1, PPIEL, ZCCHC18, RP11-848P1.9, TMEM102, CBR3, POLDIP2, FAM231D, UBXN8, FBXW10B, DNAAF4, AC010547.9, TMED6, AC025335.1, GS1-259H13.13, AC108938.5, SMURF2P1,
FTCDNL1, ALX3, PTCHD3P1, FAM182B, ATP2C2, RP11-274B21.12, RP11-453E17.3, AP000347.4, RP11-903H12.5, SUGT1P1, FSIP1, CALHM6, PSCA, CCDC192, FAM86FP, NUPR2, PFN1P6, RPSAP41, RP11-795F19.5, SLC25A1P5, ATE1OSP, C1QTNF9B, RP11-27I1.4, C3orf80, AGAP10P,
ZBTB45P1, ZNF512, KCNE2, ENO4, ZNF883, SYNJ2BP-COX16, MIPEPP3, C20orf204, OGFOD2, RP11-467J12.4, ATG101, KRTAP5-2, SULT1A3, RP11-343C2.9, CD99P1, ZDHHC4, AF011889.5, ZFP41, NT5C1B, FUT4, TMEM191A, GS1-114I9.3, RP11-434D12.1, PCED1B, RP11-50E11.2,
RASA4DP, RP4-614O4.11, GLUD1P2, RAB44, RP11-55J15.2, MANEAL, CH17-478G19.2, KRT18P34, STPG4, ERLEC1P1, RPL23AP49, ADAM21, TPBGL, AC213203.1, ACMSD, H2BP1, SRP54-AS1, RP11-104G3.2, CD27, PLGLB2, RP11-17M15.2, OR8T1P, RP11-495P10.10, HLA-J, DEFB109D,
PCBP2P1, GOLGA8M, TZMP1, GCSHP3, RP11-475I24.9, Z97634.3, RP11-274B21.13, RP3-465N24.5, HNRNPCP2, IQCH, INHCAP, RPS21P4, ERICH6, FLRT1, ZBTB45P2, TP53TG3D, AC090958.5, CICP16, ULK4P2, WEE2, RP3-461F17.3, FAM91A3P, CDIPTOSP, SCAMP1, RP11-369J21.13,
KRT13, ZC3H10, AC018804.6, LA16C-306E5.2, RP11-204M4.2, DMBT1, KRT6A, RP11-145E5.5, CH17-13I23.3, TMEM191B, TEX21P, DPYS, AC016582.2, RP11-515E23.1, ZNF705A, RP1-302G2.5, PABPC1P4, ANKRD20A11P, C4BPA, LINC03124, AP002884.2, RPS9P1, NBEAP3, TMEM61, AC007389.1,
RP11-403I13.4, CH17-385C13.2, LINC00674, BMS1P3, LMO7DN, ESRRAP2, ZNF137P, HCG22, CFAP99, TAT, SPDYE18, AC010642.2, SMIM2, ALKBH6, GJA9, RP11-134G8.6, OR2A20P, PKD1L3, RP11-123K3.4, ULK4P1, UGT1A6, RP1, GPN1, ALDH3B2, RP5-937E21.8,
XX-FW81066F1.2, YTHDF3, SAA4, PDE4DIPP4, EEF1DP2, PFN1P3, RP11-23J9.6, NAA60, CTD-2547E10.6, RP11-73B2.6, AC144568.4, RP11-403P17.5, LA16C-60H5.7, REP15, RP11-553K23.2, RP11-382B18.5, XXBAC-BPG181B23.6, BMS1P21, HCG27, SAA2-SAA4, DFFBP1, OR7E126P, OR2A1, OR5BK1P, MKRN3,
ZNF550, KLRA1P, HSFY2, FAM25A, BMS1P22, RP11-697N18.3, RPL23AP1, AC005779.2, AC005752.10, KDM4D, LY6D, TP53TG3, F11, FAM238A, ST3GAL1P1, PCBP2, MT1DP, SEPTIN14P19, ZFP92, RP11-262H14.11, ENDOU, PPP1R2P1, RP11-213G2.1, RP1-34B20.4, RBBP4P2,
RP11-211N8.3, DEFB109B, RP11-392E22.5, MISFA, SIGLEC22P, RP11-407P15.1, MUC5B, ATP13A5, CCDC196, BP-2171C21.2, ULK4P3, GLUD1P3, SPTLC1P1, RP11-69H7.2, KRT4, FAM91A1, AC000095.12, ZNF57, HNRNPCP3, CTD-2285G11.1, CTD-2313N18.7, RP11-885B4.2, PFN1P4, UGT2B10, GPS2,
PPP1R42, RP11-456N14.6, KRT5, RNASE3, TTC36, SAPCD1, RP11-6L6.2, AC009120.3, IL36RN, LRRC37A11P, NR2E3, PPP1R2, LRCOL1, SRD5A2, RNF186, RP3-511B24.5, KIZ, RP11-1221G12.2, BPI, ALDH3A1, PRSS21, MMP12, RP11-84A14.6, C6orf47, ENPP7P4

Transcription factor: CENPBD1 (CENPB DNA-binding domain containing 1, pseudogene)
